Organism: Drosophila melanogaster
Source: Gene Ontology annotations
Aspect: biological process
Evidence codes: IBA biological aspect of ancestor; IDA direct assay

Genes annotated directly (2):
- 7B2 (7B2): involved in, IDA PMID:10749852
- STUB1 (STIP1 homology and U-box containing protein 1): involved in, IDA (has input InR; part of negative regulation of insulin receptor signaling pathway) PMID:28431247; IBA

Further genes annotated to more specific terms (3):
- CG1724 (uncharacterized protein)
- Oamb (Octopamine receptor in mushroom bodies)
- pen-2 (presenilin enhancer)

GO term: positive regulation of proteolysis
Any process that activates or increases the frequency, rate or extent of the hydrolysis of a peptide bond or bonds within a protein.
Identifier: GO:0045862
Synonyms: positive regulation of peptidolysis; up regulation of proteolysis; up-regulation of proteolysis; upregulation of proteolysis
Parent terms: is a regulation of proteolysis; is a positive regulation of protein metabolic process
Regulates: positively regulates proteolysis
Child terms with annotated genes: positive regulation of peptidase activity (2); positive regulation of protein processing (1)
